Gene set: GOBP_RNA_PROCESSING
Species: Homo sapiens
Database: MSigDB 2026.2.Hs, GO biological process
Description: RNA processing
Exact source: GO:0006396

Members (999):
AAR2 AARS1 AATF ABT1 ACIN1 ADAD1 ADAD2 ADAR ADARB1 ADARB2 ADAT1 ADAT2 ADAT3 AEN AFF2 AGO1 AGO2 AGO3 AGO4 AHCYL1 AHNAK AHNAK2 AKAP17A AKAP8L AKT1
ALKBH1 ALKBH5 ALKBH8 ANGEL1 ANGEL2 ANKRD16 AQR ARB2A ARGLU1 ARL6IP4 ARMC7 ARVCF ATXN1 ATXN7 ATXN7L3 BANP BARD1 BCAS2 BCDIN3D BCLAF3 BICD1 BMP4 BMS1 BOP1 BRDT
BRIX1 BUD13 BUD23 BUD31 BYSL C1D C1QBP C9orf78 CACTIN CASC3 CBLL1 CCAR2 CCDC12 CCNB1 CCNL1 CCNL2 CD2BP2 CDC40 CDC5L CDC73 CDK11A CDK11B CDK12 CDK13 CDK5RAP1
CDK9 CDKAL1 CELF1 CELF2 CELF3 CELF4 CELF5 CELF6 CENATAC CHD8 CHERP CIRBP CIRSR CLASRP CLK1 CLK2 CLK3 CLK4 CLNS1A CLP1 CMTR1 CMTR2 COIL COPRS CPEB1
CPSF1 CPSF2 CPSF3 CPSF4 CPSF4L CPSF6 CPSF7 CRIPT CRNKL1 CSTF1 CSTF2 CSTF2T CSTF3 CTNNBL1 CTU1 CTU2 CWC15 CWC22 CWC25 CWC27 CWF19L1 CWF19L2 DALRD3 DAZAP1 DBR1
DCAF13 DCPS DDX1 DDX10 DDX17 DDX18 DDX20 DDX23 DDX27 DDX39A DDX39B DDX4 DDX41 DDX42 DDX46 DDX47 DDX49 DDX5 DDX52 DDX54 DDX55 DEDD2 DGCR8 DHX15 DHX16
DHX35 DHX36 DHX37 DHX38 DHX40 DHX8 DHX9 DICER1 DIMT1 DIS3 DIS3L DKC1 DNAJC17 DNTTIP2 DPH3 DROSHA DTWD1 DTWD2 DUS1L DUS2 DUS3L DUS4L DUSP11 DYRK1A EBNA1BP2
EFTUD2 EIF4A3 EIF6 ELAC1 ELAC2 ELAVL4 ELOVL2-AS1 ELP1 ELP2 ELP3 ELP4 ELP5 ELP6 EMG1 ENY2 ERI1 ERI2 ERI3 ERN1 ERN2 ESF1 ESRP1 ESRP2 ESS2 EXD1
EXD2 EXOSC1 EXOSC10 EXOSC2 EXOSC3 EXOSC4 EXOSC5 EXOSC6 EXOSC7 EXOSC8 EXOSC9 FAM120A FAM120A2P FAM32A FAM50A FARS2 FASTK FASTKD1 FASTKD2 FASTKD3 FASTKD4 FASTKD5 FBL FBLL1 FCF1
FDXACB1 FIP1L1 FKBP6 FMR1 FRA10AC1 FRG1 FSAF1 FTO FTSJ1 FTSJ3 FUS GAR1 GCFC2 GEMIN2 GEMIN4 GEMIN5 GEMIN6 GEMIN7 GEMIN8 GON7 GPAT2 GPATCH1 GPATCH11 GPKOW GRSF1
GTPBP3 GTSF1 H1-2 H1-3 H2AB1 H2AB2 H2AB3 HABP4 HDAC7 HEATR1 HENMT1 HNF1A HNRNPA0 HNRNPA1 HNRNPA1L2 HNRNPA1L3 HNRNPA2B1 HNRNPA3 HNRNPC HNRNPD HNRNPDL HNRNPF HNRNPH1 HNRNPH2 HNRNPH3
HNRNPK HNRNPL HNRNPLL HNRNPM HNRNPR HNRNPU HNRNPUL1 HNRNPUL2 HOXB-AS3 HSD17B10 HSPA1A HSPA8 HTATSF1 IK IL6 ILDR1 ILDR2 ILF3 IMP3 IMP4 INTS1 INTS10 INTS11 INTS12 INTS13
INTS14 INTS15 INTS2 INTS3 INTS4 INTS5 INTS6 INTS6L INTS7 INTS8 INTS9 ISG20 ISG20L2 ISY1 IVNS1ABP IWS1 JMJD6 KARS1 KAT2A KAT2B KAT8 KHDC4 KHDRBS1 KHDRBS2 KHDRBS3
KHSRP KIN KRI1 KRR1 KTI12 LARP6 LARP7 LAS1L LCMT2 LEO1 LIN28A LIN28B LINC01151 LRPPRC LSM1 LSM10 LSM11 LSM2 LSM3 LSM4 LSM5 LSM6 LSM7 LSM8 LUC7L
LUC7L2 LUC7L3 LYAR M1AP MAEL MAGOH MAGOHB MAK16 MBLAC1 MBNL1 MBNL2 MBNL3 MDN1 MEPCE METTL1 METTL14 METTL15 METTL15P1 METTL16 METTL18 METTL25B METTL2A METTL2B METTL3 METTL4
METTL5 METTL6 METTL8 MFAP1 MIR1248 MIR3651 MIR6516 MIR664A MIR664B MOCS3 MOV10L1 MPHOSPH10 MPHOSPH6 MPST MRM1 MRM2 MRM3 MRPL44 MRTO4 MTERF4 MTFMT MTO1 MTPAP MTREX MYG1
MYOD1 NAF1 NAT10 NCBP1 NCBP2 NCBP2L NGDN NHP2 NKAP NOB1 NOC4L NOL10 NOL11 NOL3 NOL6 NOL7 NOL8 NOL9 NOLC1 NONO NOP10 NOP14 NOP2 NOP53 NOP56
NOP58 NOP9 NOVA1 NOVA2 NRDE2 NSA2 NSRP1 NSUN2 NSUN3 NSUN4 NSUN5 NSUN6 NUCLEOLIN NUDT16 NUDT21 NUFIP1 NUP98 NVL OSGEP OSGEPL1 PABPC1 PABPC4 PABPN1 PAF1 PAK1IP1
PAPOLA PAPOLB PAPOLG PARN PAXBP1 PCAT18 PCBP4 PCF11 PCIF1 PDCD11 PDCD7 PELP1 PES1 PHF5A PIH1D1 PIH1D2 PIK3R1 PIN4 PIWIL1 PIWIL2 PIWIL3 PIWIL4 PLD6 PLRG1 PNLDC1
PNN PNO1 PNPT1 POLR2A POP1 POP4 POP5 POP7 PPAN PPARGC1A PPIE PPIG PPIH PPIL1 PPIL2 PPIL3 PPIL4 PPP1R9B PPP2CA PPP2R1A PPWD1 PQBP1 PRDX6 PRKACA PRKDC
PRKRA PRKRIP1 PRMT1 PRMT5 PRMT7 PRMT9 PRORP PRP4K PRPF18 PRPF19 PRPF3 PRPF31 PRPF38A PRPF38B PRPF39 PRPF4 PRPF40A PRPF40B PRPF6 PRPF8 PRX PSIP1 PSME3IP1 PTBP1 PTBP2
PTBP3 PTCD1 PTCD2 PUF60 PUM1 PUM2 PUS1 PUS10 PUS3 PUS7 PUSL1 PWAR5 PWP1 PWP2 PYROXD1 QKI QNG1 QTGAL QTMAN QTRT1 QTRT2 RALY RAMAC RAMACL RBBP6
RBFA RBFOX1 RBFOX2 RBFOX3 RBM10 RBM11 RBM12 RBM12B RBM14 RBM15 RBM15B RBM17 RBM20 RBM22 RBM23 RBM24 RBM25 RBM3 RBM34 RBM38 RBM39 RBM4 RBM41 RBM42 RBM44
RBM47 RBM48 RBM4B RBM5 RBM6 RBM7 RBM8A RBMS1 RBMS2 RBMX RBMX2 RBMXL1 RBMXL2 RBMXL3 RBMY1A1 RBMY1B RBMY1D RBMY1E RBMY1F RBMY1J RBPMS RBPMS2 RCL1 REST REXO1
REXO1L1P REXO4 REXO5 RIOK1 RIOK2 RIOK3 RIPK1 RMP24 RMP64 RNASEL RNF113A RNF113B RNGTT RNMT RNPC3 RNPS1 RNU105B RNU105C RP9 RPF1 RPF2 RPL11 RPL14 RPL26 RPL27
RPL35 RPL35A RPL37 RPL5 RPL7 RPL7A RPL7L1 RPP14 RPP21 RPP25 RPP25L RPP30 RPP38 RPP40 RPPH1 RPRD1A RPRD1B RPRD2 RPS13 RPS14 RPS15 RPS16 RPS17 RPS19 RPS21
RPS24 RPS25 RPS26 RPS27 RPS27L RPS28 RPS6 RPS6KB1 RPS7 RPUSD1 RPUSD2 RPUSD3 RPUSD4 RRAGC RRP1 RRP15 RRP1B RRP36 RRP7A RRP7BP RRP9 RRS1 RSRC1 RSRP1 RTCA
RTCB RTRAF RUNDC3A-AS1 SAGE1 SAGE2P SAP18 SAP30BP SARS1 SART1 SART3 SBDS SCAF1 SCAF11 SCARNA17 SCARNA5 SCARNA6 SCNM1 SDE2 SENP3 SEPSECS SETX SF1 SF3A1 SF3A2 SF3A3
SF3B1 SF3B2 SF3B3 SF3B4 SF3B5 SF3B6 SFPQ SFSWAP SGF29 SIRT7 SLBP SLC35F2 SLC38A2 SLIRP SLU7 SLX9 SMAD1 SMAD2 SMAD3 SMN1 SMN2 SMNDC1 SMU1 SNHG1 SNHG10
SNHG12 SNHG29 SNHG7 SNIP1 SNORA53 SNORA58 SNORA74B SNORD10 SNORD104 SNORD105B SNORD108 SNORD114-4 SNORD115-45 SNORD11B SNORD121A SNORD121B SNORD123 SNORD126 SNORD127 SNORD13D SNORD19B SNORD2 SNORD3A SNORD3B-1 SNORD3C
SNORD3D SNORD3E SNORD3G SNORD3H SNORD3J SNORD49B SNORD4B SNORD54 SNORD58C SNRNP200 SNRNP25 SNRNP27 SNRNP35 SNRNP40 SNRNP48 SNRNP70 SNRPA SNRPA1 SNRPB SNRPB2 SNRPC SNRPD1 SNRPD2 SNRPD3 SNRPE
SNRPF SNRPG SNRPGP15 SNRPN SNU13 SNW1 SON SPOUT1 SRFBP1 SRPK1 SRPK2 SRPK3 SRRM1 SRRM2 SRRM3 SRRM4 SRRT SRSF1 SRSF10 SRSF11 SRSF12 SRSF2 SRSF3 SRSF4 SRSF5
SRSF6 SRSF7 SRSF8 SRSF9 SSB SSU72 SSU72L1 SSU72L2 SSU72L3 SSU72L4 SSU72L5 SSU72L6 STAT3 STH STRAP SUGP1 SUGP2 SUPT20H SUPT3H SUPT7L SUPV3L1 SYF2 SYMPK SYNCRIP TADA1
TADA2B TADA3 TAF10 TAF12 TAF12-DT TAF5L TAF6L TAF9 TARBP1 TARBP2 TARDBP TBL3 TCERG1 TDRD1 TDRD12 TDRD6 TDRD7 TDRD9 TDRKH TENT2 TENT4A TENT4B TERT TEX10 TFB1M
TFB2M TFIP11 TGFB1 TGS1 THADA THG1L THOC2 THOC7 THRAP3 THUMPD1 THUMPD2 THUMPD3 TIA1 TIAL1 TMBIM6 TMT1A TMTC1 TNRC6A TNRC6B TNRC6C TOE1 TPRKB TRA2A TRA2B TRDMT1
TRIM71 TRIT1 TRMO TRMT1 TRMT10A TRMT10B TRMT10C TRMT112 TRMT13 TRMT1L TRMT2A TRMT2B TRMT44 TRMT5 TRMT6 TRMT61A TRMT61B TRMT9B TRMU TRNT1 TRPT1 TRRAP TRUB1 TRUB2 TSEN15
TSEN2 TSEN34 TSEN54 TSLIG1 TSLIG2 TSLIG3A TSLIG3B TSN TSNAX TSR1 TSR2 TSR3 TSSC4 TUT1 TUT4 TUT7 TXNL4A TXNL4B TYW1 TYW1B TYW2 TYW3 TYW5 U2AF1 U2AF1L4
U2AF2 U2SURP UBL5 URB1 URM1 USB1 USP22 USP36 USP39 USP4 USP49 UTP11 UTP14A UTP14C UTP15 UTP18 UTP20 UTP23 UTP25 UTP3 UTP4 UTP6 VIRMA WBP11 WBP4
WDR12 WDR18 WDR3 WDR33 WDR36 WDR4 WDR43 WDR46 WDR55 WDR6 WDR70 WDR74 WDR75 WDR77 WDR83 WEE2-AS1 WT1 WTAP XAB2 XRN2 YBEY YJU2 YJU2B YRDC YTHDC1
YTHDF2 ZBTB7A ZC3H10 ZC3H13 ZC3H14 ZC3H7A ZC3H7B ZCCHC4 ZCCHC8 ZCRB1 ZFC3H1 ZFP36L1 ZMAT2 ZMAT5 ZNF326 ZNF473 ZNF638 ZNF830 ZNHIT3 ZNHIT6 ZPR1 ZRANB2 ZRSR2 ZRSR2P1
